Organism: Homo sapiens
Source: Harmonizome dataset Pathway Commons Protein-Protein Interactions
Set type: interacting protein
Association: protein-protein associations from low-throughput or high-throughput protein-protein interaction data
Measurement: association by data aggregation

Genes (1106):
A2M, AARS1, AASDHPPT, ABCD1, ABL1, ABLIM1, ABLIM3, ACADM, ACLY, ACOT8, ACOX1, ACTA2, ACTB, ACTBL2, ACTC1, ACTG1, ACTG2, ACTN1, ACTN2, ACTN3, ACTN4, ACTR1A, ACTR2, ACTR3, ADK,
AFG3L2, AGL, AGO1, AGO2, AGPAT5, AHCY, AHCYL2, AHNAK, AIFM1, AIMP1, AKAP11, ALAD, ALB, ALDH18A1, ALDH1L2, ALDH2, ALDH3A2, ALDH9A1, ALDOA, ALDOC, ALKBH2, ALYREF, AMPD1, ANAPC10, ANK2,
ANKRD17, ANXA1, ANXA2, ANXA4, ANXA6, ANXA7, AP1B1, AP2A1, AP2B1, AP2M1, AP2S1, AP3B1, APEH, APOBEC3B, APP, ARCN1, ARF1, ARF3, ARHGAP4, ARHGEF2, ARHGEF7, ARL1, ARL8B, ARPC1A, ARPC2,
ARPC3, ARPC4, ARPC5, ASF1A, ASH2L, ATAD1, ATAD3A, ATAD3C, ATG3, ATG4B, ATG7, ATL3, ATP1A1, ATP1A2, ATP1A3, ATP1A4, ATP2A1, ATP2A2, ATP2A3, ATP2B1, ATP2B2, ATP2B3, ATP2B4, ATP4A, ATP5F1A,
ATP5F1B, ATP5F1C, ATP5MG, ATP5PO, ATP6V1A, ATP6V1B2, ATP6V1H, ATXN10, ATXN2, BABAM2, BACH1, BAG6, BCAS2, BCKDHA, BCL7C, BCLAF1, BET1, BRIX1, BUB3, BZW2, C11orf58, C18orf32, C1orf35, C1QBP, CACYBP,
CAD, CALML5, CALR, CAMK2D, CAMSAP3, CAND1, CANX, CAP1, CAPN2, CAPZA1, CAPZA2, CAPZB, CARD9, CARM1, CARS1, CAT, CBLB, CBR1, CBR3, CCDC59, CCM2L, CCT2, CCT3, CCT4, CCT5,
CCT6A, CCT7, CCT8, CD59, CDC23, CDC37, CDC42, CDC5L, CDK2, CDK4, CELF2, CENPE, CEP55, CFL1, CFL2, CHAF1A, CHEK1, CHI3L1, CIRBP, CKAP4, CKB, CLASP1, CLGN, CLIC1, CLNS1A,
CLTC, CLTCL1, CNN3, CNOT10, CNOT11, CNOT12, CNOT3, COA5, COL1A1, COLGALT1, COPA, COPB1, COPB2, COPE, COPG1, COPG2, CORO1B, CORO1C, CORO7, COX5B, COXFA4, CPSF6, CPT1A, CRKL, CSDE1,
CSE1L, CSNK2A1, CSNK2B, CSTB, CSTF3, CTPS1, CTPS2, CTSA, CTSD, CTTN, CUL2, CUL3, CUL4A, CUL4B, CUL5, CWC15, CYFIP1, CYFIP2, CYP2C8, CYP4Z2P, CYRIA, CYRIB, DAPK3, DARS1, DAZAP1,
DBN1, DCD, DCTN2, DDB1, DDOST, DDX1, DDX17, DDX21, DDX24, DDX39B, DDX3X, DDX5, DDX6, DEPDC7, DES, DGAT2L7P, DHCR24, DHCR7, DHX15, DHX30, DHX9, DLAT, DLD, DLST, DMWD,
DNAJA1, DNAJA2, DNAJB1, DNAJC10, DNAJC9, DNM1, DNM1L, DNM2, DNM3, DOCK8, DOK1, DPYSL2, DSC2, DSG1, DSP, DST, DUT, DYNC1I2, DYNC1LI2, DYNLL1, DYNLL2, ECH1, EDIL3, EEF1A1, EEF1A2,
EEF1B2, EEF1D, EEF1G, EEF2, EFTUD2, EGFR, EIF1B, EIF3B, EIF3D, EIF3F, EIF3H, EIF4A1, EIF4A2, EIF4A3, EIF4G1, EIF4G3, EIF5A, EIF5A2, EIF5B, ELAVL1, ELMO2, ENO1, ENO2, EPB41L3, EPDR1,
EPPK1, EPRS1, ERGIC3, ERLIN1, ERLIN2, ESS2, ESYT1, ESYT2, EWSR1, EXOC5, EXOSC9, EZR, F7, FAF2, FAM91A1, FAR1, FARSB, FASN, FDFT1, FDPS, FIP1L1, FIS1, FKBP8, FLCN, FLG2,
FLII, FLNA, FLNB, FLNC, FLYWCH1, FNIP1, FSCN1, FTO, FTSJ1, FTSJ3, FUS, G3BP1, GABARAP, GABARAPL1, GABARAPL2, GALK1, GANAB, GAPDH, GARS1, GART, GATAD2A, GCN1, GDI2, GFAP, GFM1,
GFM2, GFPT1, GFPT2, GIPC1, GMFB, GMPS, GNA12, GNA13, GNAI2, GNAI3, GNAL, GNAO1, GNAS, GNAT3, GNL3L, GNPAT, GOLGA4, GPATCH4, GPC6, GPHN, GPN3, GRB2, GRK2, GRK3, GRWD1,
GSN, GSTM1, GSTM3, GSTP1, GTF2I, GTSE1, GYG1, GYS1, H1-10, H1-2, H1-3, H1-4, H2AC19, H2AC4, H2BC13, H2BC21, H2BC9, H3C2, H4C6, HACD3, HADHA, HADHB, HARS1, HAT1, HCFC1,
HDGF, HEATR3, HEY1, HIKESHI, HLA-B, HMGB1, HMMR, HNRNPA1, HNRNPA2B1, HNRNPA3, HNRNPAB, HNRNPC, HNRNPCL1, HNRNPD, HNRNPDL, HNRNPF, HNRNPH1, HNRNPH2, HNRNPH3, HNRNPK, HNRNPL, HNRNPM, HNRNPR, HNRNPU, HNRNPUL1,
HOXA9, HOXB9, HOXC8, HOXC9, HPRT1, HSD17B10, HSD17B4, HSP90AA1, HSP90AA2P, HSP90AA4P, HSP90AB1, HSP90AB2P, HSP90AB4P, HSP90B1, HSPA1B, HSPA1L, HSPA4, HSPA5, HSPA6, HSPA7, HSPA8, HSPA9, HSPB1, HSPD1, HSPE1,
HSPH1, HTRA1, IARS1, IDH1, IDH2, IER3IP1, IGF2BP1, IGF2BP2, IGF2BP3, IGHG2, IGHM, IGKV1-5, IKBIP, IKBKB, IKBKE, IKBKG, ILF2, ILF3, ILKAP, IMMT, IMPDH2, IPO5, IPO7, IPO8, IPO9,
IQGAP1, ISG15, ITGB2, ITPR3, JUP, KARS1, KBTBD6, KCTD12, KEAP1, KHSRP, KIF5A, KIF5B, KIF5C, KLC1, KLF16, KPNB1, KRT1, KRT10, KRT13, KRT14, KRT16, KRT17, KRT18, KRT2, KRT24,
KRT3, KRT4, KRT5, KRT6A, KRT6B, KRT6C, KRT7, KRT75, KRT76, KRT77, KRT8, KRT82, KRT9, KTN1, KYAT3, LANCL1, LARP7, LARS1, LCP1, LDHA, LDHB, LENG1, LETM2, LGALS3BP, LGALS7B,
LGMN, LIMA1, LMAN2, LMNA, LMO7, LPCAT1, LPCAT2, LRPPRC, LRRC1, LRRC8C, LRRFIP2, LSM14A, LSM2, LUC7L2, LUZP1, LYAR, M6PR, MAP1A, MAP7D2, MAPK1, MAPK13, MARCKS, MARK2, MARS1, MATR3,
MAZ, MCM2, MCM3, MCM4, MCM5, MCM6, MDH2, MED30, MED8, MEPCE, MICU1, MIF, MISP, MKI67, MOGS, MOV10, MPRIP, MRPL15, MRPL41, MRPL44, MRPL58, MRPL9, MRPS11, MRPS16, MRPS21,
MRPS31, MSANTD4, MSH2, MSX1, MTA2, MTHFD1, MYBBP1A, MYH10, MYH14, MYH9, MYL12A, MYL6, MYO18A, MYO1A, MYO1B, MYO1C, MYO1E, MYO1F, MYO3B, MYO6, MZT2B, NACA, NAP1L1, NAP1L4, NASP,
NBR1, NCAPG, NCKAP1L, NCOA7, NCOR1, NCSTN, NDE1, NDEL1, NDUFS1, NEDD4, NEFM, NEK9, NEXN, NFKB1, NIBAN1, NIF3L1, NIPSNAP1, NIPSNAP2, NME1, NOMO1, NONO, NPM1, NRDC, NSF, NSMAF,
NUCLEOLIN, NUDC, NUDT1, NUDT21, NUP155, NUP188, NUP210, NUP214, NUP50, NUP88, NUP93, NXF1, OGDH, OGDHL, OLA1, OPLAH, OTULINL, PABPC1, PABPC3, PABPC4, PABPN1, PAFAH1B1, PAFAH1B2, PAFAH1B3, PAICS,
PARK7, PARP1, PAWR, PCBD1, PCBP1, PCBP2, PCMT1, PDCD2L, PDCD6, PDCD6IP, PDCD7, PDHA1, PDHB, PDIA3, PDIA6, PDLIM7, PEX5, PFKL, PFKP, PFN1, PFN2, PGAM1, PGAM2, PGK1, PHB1,
PHGDH, PIN1, PIP, PKM, PKP1, PLAA, PLEC, PLIN3, PLOD1, PLOD3, PLS1, POF1B, POLD1, POLR2A, POLR2G, PPA1, PPA2, PPIA, PPIL1, PPM1G, PPP1CA, PPP1CB, PPP1CC, PPP1R12A, PPP1R18,
PPP1R9B, PPP2CA, PPP2CB, PPP2R1A, PPP2R2A, PPP2R2B, PPP2R2C, PPP2R2D, PPP3CA, PPP6R3, PPT1, PRC1, PRDX1, PRDX2, PRDX3, PRDX4, PRDX6, PRKACA, PRKACB, PRKAG1, PRKCD, PRKCI, PRKD1, PRKDC, PRMT1,
PRMT5, PRPF19, PRPF31, PRPF38B, PRPF39, PRPH, PRR4, PRRC2C, PSMA6, PSMB1, PSMB2, PSMB5, PSMC3, PSMC4, PSMC5, PSMC6, PSMD1, PSMD11, PSMD12, PSMD13, PSMD14, PSMD2, PSMD3, PSMD6, PSMD7,
PSME3IP1, PTBP1, PTBP3, PTK2B, PTPN11, PWP1, QARS, QPCT, RAB10, RAB15, RAB1A, RAB23, RAB33B, RAB39A, RAB7A, RAB8B, RABAC1, RAC3, RACGAP1, RAD54L2, RAE1, RAI14, RAN, RANBP1, RANBP6,
RANGAP1, RARS1, RBBP4, RBBP6, RBBP7, RBFOX2, RBM14, RBM34, RBM39, RBMXL2, RCBTB1, RCC2, RCN2, RDX, RER1, RNF138, RNH1, RNPC3, RNPEP, RO60, RPL10, RPL10A, RPL10L, RPL11, RPL12,
RPL13, RPL13A, RPL14, RPL15, RPL18, RPL18A, RPL19, RPL21, RPL22, RPL23, RPL23A, RPL24, RPL26, RPL27, RPL27A, RPL3, RPL30, RPL31, RPL35A, RPL36, RPL38, RPL4, RPL5, RPL6, RPL7,
RPL7A, RPL8, RPLP0, RPLP1, RPLP2, RPN1, RPRD1A, RPS10, RPS11, RPS13, RPS14, RPS15A, RPS16, RPS17, RPS18, RPS19, RPS19BP1, RPS2, RPS20, RPS23, RPS24, RPS25, RPS26, RPS27, RPS28,
RPS3, RPS3A, RPS4X, RPS5, RPS6, RPS6KA1, RPS6KA2, RPS6KA3, RPS7, RPS8, RPS9, RPSA, RPTN, RRBP1, RRM1, RSL1D1, RTCB, RUVBL1, RUVBL2, S100A11, S100A16, S100A6, S100A8, S100A9, S1PR5,
SACK1D, SACS, SAFB, SAFB2, SAMHD1, SART1, SART3, SASS6, SCAMP3, SCCPDH, SCFD2, SCIN, SCRIB, SCYL1, SDE2, SDHA, SDHB, SEC16A, SEC23A, SEC23B, SEC24A, SEC24B, SEC24C, SEC63, SEPTIN9,
SERBP1, SERPINB13, SERPINB2, SERPINB3, SERPINB4, SERPINB8, SERPINE1, SERPINH1, SF3A1, SF3B3, SF3B5, SFN, SFPQ, SFXN3, SH3BP1, SHC1, SHMT2, SKA3, SLC1A5, SLC25A12, SLC25A13, SLC25A24, SLC25A3, SLC25A4, SLC25A5,
SLC3A2, SLC5A3, SLC7A5, SLX1B, SLX4, SMARCA5, SMARCB1, SMU1, SNAP29, SNRNP200, SNRNP35, SNRNP70, SNRPA, SNRPB, SNRPC, SNRPD1, SNRPD2, SNRPD3, SNRPE, SNRPG, SNX3, SOD1, SORD, SOS1, SPECC1,
SPECC1L, SPTAN1, SPTBN1, SQOR, SQSTM1, SRI, SRP14, SRP19, SRP9, SRPRA, SRRT, SRSF1, SRSF10, SRSF3, SRSF5, SRSF7, SSB, SSBP1, SSR4, SSRP1, STAT3, STAU1, STBD1, STIP1, STXBP2,
SUN2, SUPT16H, SURF4, SVIL, SYNCRIP, SYNPO, TAF15, TAGLN2, TALDO1, TAOK2, TARDBP, TARS1, TBC1D2B, TBC1D4, TCOF1, TCP1, TECR, TENM3, TERF2, TEX10, TF, TFCP2, TFG, TGM1, THG1L,
THOC2, THOP1, THRAP3, TIA1, TIAL1, TIMM44, TIMM50, TK1, TMED10, TMEM160, TMOD3, TMPO, TNFRSF10D, TNPO1, TNPO2, TNRC6B, TNRC6C, TOP1, TOPBP1, TP53, TP63, TPM1, TPM2, TPP1, TRA2A,
TRAP1, TRIM21, TRIM28, TRIM33, TRIP11, TRIP13, TTLL12, TUBA1A, TUBA1B, TUBA1C, TUBA4A, TUBAL3, TUBB, TUBB1, TUBB3, TUBB4A, TUBB4B, TUBB8, TUFM, TXN, TXNRD1, TYMS, U2AF2, U2SURP, UACA,
UBA1, UBA5, UBA52, UBA7, UBB, UBC, UBE2O, UBE3C, UBR5, UGDH, UPF1, UPF2, UQCRC2, USP15, VARS1, VAT1, VAV2, VAV3, VCP, VDAC2, VHL, VIM, VPS35, VTN, WASHC5,
WBP2, WDR1, WDR11, WDR41, WDR45B, WDR48, WDR77, XPO1, XPO4, XPO5, XPO7, XPOT, XRCC4, XRCC5, XRCC6, XRN2, YAE1, YBX1, YIPF1, YKT6, YTHDC2, YWHAB, YWHAE, YWHAZ, ZBTB4,
ZMAT5, ZMPSTE24, ZNF282, ZNF676, ZNF768, ZWILCH

Set: PLS3
plastin 3. Plastins are a family of actin-binding proteins that are conserved throughout eukaryote evolution and expressed in most tissues of higher eukaryotes. In humans, two ubiquitous plastin isoforms (L and T) have been identified. Plastin 1 (otherwise known as Fimbrin) is a third distinct plastin isoform which is specifically expressed at high levels in the small intestine. The L isoform is expressed only in hemopoietic cell lineages, while the T isoform has been found in all other normal cells of solid tissues that have replicative potential (fibroblasts, endothelial cells, epithelial cells, melanocytes, etc.). The C-terminal 570 amino acids of the T-plastin and L-plastin proteins are 83% identical. It contains a potential calcium-binding site near the N terminus. Alternate splicing results in multiple transcript variants.[provided by RefSeq, Feb 2010] (NCBI Entrez Gene Database, 5358)
Link: http://www.ncbi.nlm.nih.gov/gene/5358
